Organism: Homo sapiens
Source: Enrichr library lncHUB lncRNA Co-Expression
Set type: genes whose expression correlates most with the named gene across public RNA-seq samples
Resource: https://amp.pharm.mssm.edu/lnchub/

Genes (100):
PCDH15, PCDHGA12, CACNG7, EPHB1, CASTOR3P, PCBP4, DCLK2, PCDHGA3, MIR9-1HG, DISP3, DNER, GRIA3, DSCAM, CRYGA, RFTN2, SCN1A, NIM1K, PCDHGB7, GRIK4, APC2, GRID2, PCDHGA11, NRXN2, PCDHGA6, LHFPL3,
PCDHGC3, PCDHGA2, NLGN2, SCRG1, PCDHGB1, PCDHGB5, TNK2, SIRT2, ATAT1, BCAN, CADM4, GALNT13, OLIG1, CSPG5, SOX8, OLIG2, MAP2, PCDHGC5, PURG, PCDHGA9, ELFN2, LSAMP, ZDHHC22, GRIK2, RND2,
CADM2, NKAIN4, FAM181B, SMOC1, NEU4, DPYSL4, ASIC1, GPM6A, PCDHGA8, SOX6, NCAM1, CLASP2, ACAP3, KLRC2, NLGN3, DSCAML1, DLL3, PCDHGA10, CDH20, PCDHGA4, C1QL1, RAP2A, SHD, PCDHGC4, FXYD6,
LUZP2, KLRC3, PCDHGB4, MTSS2, SCD5, GRIA2, TCF12, PCDHGA7, PCDHGB6, PCDHGA5, GRIA4, PCDHGB2, PHYHIPL, RUFY3, APBA2, RTP5, PCDHGA1, CSMD2, PCDHGB3, ADGRL3, NOVA1, CRB1, PLPPR1, FYN, SHISA7

Set: DSCAM-IT1
